Relations of Homo sapiens IER3 in MSigDB transcription factor motif sets, through Pathway Commons

IER3 has its expression controlled by ATP12A; E4F1; ESR1; ETS2; FOXA1; FOXA2; FOXD3; FOXJ2; FOXL1; GTF2A1; GTF2A2; LHX3; MAZ; NR3C1; PAX2; PGR; REL; RELA [PMID 19747488]; SP1; SRY; VSX1; ZEB1.